Organism: Homo sapiens
Source: ChEA3 tissue library, other lower GI
Content: genes co-expressed with the factor in samples of this tissue

Co-expressed genes (300):
NKAP, CACNA1A, LARP1B, MTDH, WDR70, STAG3L2, NRDE2, MAPK9, POLR2J3, DYNC1I2, RASGRP3, TRIM73, AIRIM, SNX22, CWC25, TRAPPC5, SYF2, C15orf40, SFSWAP, LDLRAD2, MPLKIP, NSRP1, EIF5B, METAP2, ZNF7,
TSLIG3C, UPF2, SOX4, RP11-566K19.12, GADD45GIP1, ZBTB8A, GGCX, GATD1, ZBTB8B, HSPA4L, CMTM7, RDH13, BRD3, SNRNP35, MRNIP, SLC19A4P, CHST12, XRRA1, C12orf43, SELENOS, TRIM72, MRPL41, KNOP1, GNPTG, SYAP1,
LTBR, CWF19L2, SFI1, PMS2P1, EMX2, HNRNPM, CHAF1B, DDX27, NDUFV3, ZNF688, SMARCA4, AAK1, ORAI2, ATP5ME, RAB13, TLCD2, MITD1, SNRNP27, FAM133B, TCF25, LA16C-431H6.6, TRUB2, PI4KB, EIF4E2, AHI1,
AP006285.1, AP006285.2, TMEM266, CSF2RA, CA5A, GARRE1, C1orf35, DPPA4, GBP1P1, ZRSR2, YTHDC1, ZNF556, INO80B, POLR1C, EIF2S2, ATP5F1D, SAG, LIN52, PFDN1, KIF6, PET100, BRD4, SCRG1, RBM34, TMA7,
GPAA1P2, ABCF1, CEP104, VPS53, PSMD14, PRRG3, PDCD11, NMT1, AP1M1, POLR3K, DYNC2I1, CMB9-22P13.1, POLR1G, ORC6, RP11-229P13.2, ERICH1, FRG1HP, PDAP1, CERS5, MCF2L2, EGFL8, MPHOSPH8, ZNF835, TMEM134, CFDP1,
NFIC, DDX51, TMEM156, TNFRSF9, RP11-331G2.6, WHAMM, TBCA, HINFP, P2RX5-TAX1BP3, FAM110D, RSRC1, RNPC3, EMC3, DNAJC7, HEPACAM, FCRL2, ANKS3, CCDC174, FBXL18, ZNF8, EIF3CL, UBXN11, OR7D2, NUPR1, RSRC2,
ZNF554, KCNK6, TUBD1, RILPL1, MGC2752, MRPS5, RSBN1L, RP11-468E2.4, NHERF2, CICP27, ZNF500, GTF2F1, E4F1, NEK8, TMEM161B, CIRSR, AC073065.3, ZDHHC24, S1PR2, FKBP2, SPRYD4, YIPF4, HSPE1P10, SLC35E3, TMCO1,
VPS35L, CLPTM1L, RAD9A, COQ4, HM13, DOCK8-AS1, RND2, DENND6B, RTF1, TRAPPC2, TCEANC2, PIDD1, PHACTR4, NPIPB3, GIGYF2, ANKRD11, FTLP6, FRG1, NUGGC, TIMM50, TMA16, HSPBP1, U47924.6, CTD-2521M24.4, MED19,
OST4, GDPGP1, TIMM44, AFMID, EFCAB11, RP11-449H3.3, C17orf75, HCAR1, AL928654.7, ZC3H12D, NARF, MESD, EIF3J, DUSP23, WBP4, TMEM192, RP5-1187M17.10, RASEF, YIPF2, SURF6, E2F3P2, ECI1, CNR2, SH2D3A, EMC3-AS1,
CDH7, APBA3, C5AR2, ZC3H8, POLR2I, TUBGCP2, KLK11, OTUB1, MEFV, FAU, COX5B, SLC19A1, FAAP20, HARS1, KCNJ5, MEMO1, S100A13, ZBTB25, PHYHD1, U2AF1L4, ID1, UQCR10, HINT3, SLC27A5, LRTOMT,
WDR13, XPNPEP3, GPS2, ZNF273, RPL7L1, CDK11B, TTYH1, PRXL2C, MIF, ZNF90, NOL3, KCNJ2, NANOG, TMEM258, TBX6, IHO1, GEMIN6, DHODH, RABL2B, LRRC2, UBL5, CLBA1, CIAO3, NDUFA3, UQCRQ,
PRPF6, SKA1, HMGB1P5, NME6, CTRC, ELOB, TSLIG1, CARS2, WDR31, CTC-479C5.12, ZMYND8, KRTCAP2, HMGB1P39, VPS28, TPPP3, GABPB2, DYNLRB1, NMT2, MMACHC, NAGK, TSPAN10, SHOX, RPF1, SH3BGRL3, TCOF1

Transcription factor: TCF23 (transcription factor 23)
